Organism: Homo sapiens
Source: MSigDB 2026.2.Hs, GO biological process

Members (78):
ADCY8 HTR1B SNCA PPP1R1B GRIA1 ADORA2A CRHBP RYR2 EFTUD2 PNOC DRD4 PPP1R9B FYN HSP90AA1 SPIDR RYR3 HTR2A SLC1A3 NEDD8 BLM DHX15 PTCH1 CASP7 ST8SIA2 SMAD3
CARTPT RGS4 CASP6 FOSB OPRK1 MBD1 SOX17 DRD2 OPRM1 RYR1 MYRF FADD CREB1 CASQ2 CHRNB2 TRPA1 SLC6A4 PRKCG GSTM2 ADRA2A DRD3 CACNA1S SLC1A1 GRM2 TRPV1
OXT RAD51 PDX1 TGM2 PITX3 CACNG4 SLC8A1 EN1 BCHE PRKAA1 HES1 TACR3 DNMT3A SETD2 UQCRC1 HDAC5 SLC1A2 CCNA2 SLC34A1 ACOD1 MDM2 ABAT CAD CPT1A MAPRE3
GRM5 SMPD1 CASP3

Set: GOBP_RESPONSE_TO_ALKALOID
response to alkaloid
Exact source: GO:0043279
